Organism: Mus musculus
Source: MSigDB 2026.2.Mm, Mammalian Phenotype Ontology

Members (5):
- Slc40a1 (solute carrier family 40 (iron-regulated transporter), member 1)
- Tlx1 (T cell leukemia, homeobox 1)
- Tcf21 (transcription factor 21)
- Twsg1 (twisted gastrulation BMP signaling modulator 1)
- Wt1 (WT1 transcription factor)

Gene set: MP_ABNORMAL_SPLEEN_DEVELOPMENT
aberrant formation or incomplete differentiation of the organ that filters blood and stores red corpuscles and platelets
Exact source: MP:0009323
